Organism: Mus musculus
Source: CellMarker 2.0
Tissue: Lung
Condition: normal

Marker genes (43):
- Vtn (vitronectin): experiment (PMID 33599610)
- BC005561: single-cell sequencing (PMID 26600239)
- Gnas (GNAS complex locus): single-cell sequencing (PMID 26600239)
- F2r (coagulation factor II thrombin receptor): single-cell sequencing (PMID 26600239)
- Clcn4 (chloride channel, voltage-sensitive 4): reported as Clcn4-2; single-cell sequencing (PMID 26600239)
- Higd1b (HIG1 domain family, member 1B): experiment (PMID 33599610)
- Ajuba (ajuba LIM protein): single-cell sequencing (PMID 26600239)
- Fam162b (family with sequence similarity 162, member B): single-cell sequencing (PMID 26600239)
- Zbtb43 (zinc finger and BTB domain containing 43): single-cell sequencing (PMID 26600239)
- Gucy1b1 (guanylate cyclase 1, soluble, beta 1): reported as Gucy1b3; single-cell sequencing (PMID 26600239)
- Marcks (myristoylated alanine rich protein kinase C substrate): single-cell sequencing (PMID 26600239)
- Cspg4 (chondroitin sulfate proteoglycan 4): review (PMID 30427276)
- Itga7 (integrin alpha 7): single-cell sequencing (PMID 26600239)
- Mfge8 (milk fat globule EGF and factor V/VIII domain containing): single-cell sequencing (PMID 26600239)
- Itm2a (integral membrane protein 2A): single-cell sequencing (PMID 26600239)
- Arhgef6 (Rac/Cdc42 guanine nucleotide exchange factor 6): single-cell sequencing (PMID 26600239)
- Adamtsl3 (ADAMTS-like 3): single-cell sequencing (PMID 26600239)
- Atp1b2 (ATPase, Na+/K+ transporting, beta 2 polypeptide): single-cell sequencing (PMID 26600239)
- Rasl12 (RAS-like, family 12): single-cell sequencing (PMID 26600239)
- Dlk1 (delta like non-canonical Notch ligand 1): single-cell sequencing (PMID 26600239)
- DIk1: review (PMID 30427276)
- Mcam (melanoma cell adhesion molecule): review (PMID 30427276); single-cell sequencing (PMID 26600239)
- Notch3 (notch 3): review (PMID 30427276); single-cell sequencing (PMID 26600239)
- Cox4i2 (cytochrome c oxidase subunit 4I2): single-cell sequencing (PMID 26600239)
- Pdgfrb (platelet derived growth factor receptor, beta polypeptide): reported as CD140b; experiment (PMID 31233341); review (PMID 30427276); single-cell sequencing (PMID 26600239)
- Pcdh18 (protocadherin 18): single-cell sequencing (PMID 26600239)
- Postn (periostin, osteoblast specific factor): single-cell sequencing (PMID 26600239)
- Tax1bp3 (Tax1 (human T cell leukemia virus type I) binding protein 3): single-cell sequencing (PMID 26600239)
- Pdzd2 (PDZ domain containing 2): single-cell sequencing (PMID 26600239)
- Tmem134 (transmembrane protein 134): single-cell sequencing (PMID 26600239)
- Ahsa1 (AHA1, activator of heat shock protein ATPase 1): single-cell sequencing (PMID 26600239)
- Atp7a (ATPase, copper transporting, alpha polypeptide): single-cell sequencing (PMID 26600239)
- Gucy1a1 (guanylate cyclase 1, soluble, alpha 1): reported as Gucy1a3; single-cell sequencing (PMID 26600239)
- Hikeshi (heat shock protein nuclear import factor): reported as l7Rn6; single-cell sequencing (PMID 26600239)
- Ebf1 (early B cell factor 1): single-cell sequencing (PMID 26600239)
- Frmd6 (FERM domain containing 6): single-cell sequencing (PMID 26600239)
- Sh2d3c (SH2 domain containing 3C): single-cell sequencing (PMID 26600239)
- Nr2f2 (nuclear receptor subfamily 2, group F, member 2): single-cell sequencing (PMID 26600239)
- Adprh (ADP-ribosylarginine hydrolase): single-cell sequencing (PMID 26600239)
- Gm12158: single-cell sequencing (PMID 26600239)
- Rgs5 (regulator of G-protein signaling 5): review (PMID 30427276); single-cell sequencing (PMID 26600239)
- Cdh2 (cadherin 2): single-cell sequencing (PMID 26600239)
- Nab1 (Ngfi-A binding protein 1): single-cell sequencing (PMID 26600239)

Cell type: Pericyte, Lung
Cell Ontology: CL:0000669
Papers: SINCERA: A Pipeline for Single-Cell RNA-Seq Profiling Analysis. PLoS computational biology 2015 (PMID 26600239) | Building and Regenerating the Lung Cell by Cell. Physiological reviews 2019 (PMID 30427276) | Postnatal Alveologenesis Depends on FOXF1 Signaling in c-KIT+ Endothelial Progenitor Cells. American journal of respiratory and critical care medicine 2019 (PMID 31233341) | Short-term exposure to intermittent hypoxia leads to changes in gene expression seen in chronic pulmonary disease. eLife 2021 (PMID 33599610)
